microRNA set: Kitl
Species: Mus musculus
Database: miEAA, miRTarBase mature

microRNAs (7):
mmu-miR-208a-5p, mmu-miR-24-3p, mmu-miR-26a-5p, mmu-miR-3095-5p, mmu-miR-324-3p, mmu-miR-34b-5p, mmu-miR-5101
